# X-linked alpha-thalassemia-intellectual disability syndrome

Organism: Homo sapiens
Source: Orphanet rare diseases and associated genes

A rare X-linked syndromic intellectual disability characterized by profound developmental delay, facial dysmorphism, genital abnormalities and alpha thalassemia.

Associated genes (1):
- ATRX (ATRX chromatin remodeler): disease-causing germline mutation(s), PMID:20301622

Identifier: ORPHA:847
Parent terms: is a Multiple congenital anomalies/dysmorphic syndrome-intellectual disability; is a Syndrome with 46,XY difference of sex development; is a Genetic multiple congenital anomalies/dysmorphic syndrome-intellectual disability; is a Syndrome with alpha-thalassemia as a major feature; is a Syndrome with difference of sex development of gynecological interest
